# X-linked ichthyosis

Organism: Homo sapiens
Source: Enrichr library Jensen DISEASES
Set type: genes associated with a disease
Resource: http://diseases.jensenlab.org/

Genes (18):
- AP1S1 (adaptor related protein complex 1 subunit sigma 1)
- ARSH (arylsulfatase family member H)
- CD99 (CD99 molecule (Xg blood group))
- FLG (filaggrin)
- KLK7 (kallikrein related peptidase 7)
- KRT10 (keratin 10)
- NLGN4X (neuroligin 4 X-linked)
- PTER (phosphotriesterase related)
- STS (steroid sulfatase)
- SUMF1 (sulfatase modifying factor 1)
- TGM1 (transglutaminase 1)
- VCX (variable charge X-linked)
- VCX2 (variable charge X-linked 2)
- VCX3A (variable charge X-linked 3A)
- VCX3B (variable charge X-linked 3B)
- VCY (variable charge Y-linked)
- VCY1B (variable charge Y-linked 1B)
- XG (Xg glycoprotein (Xg blood group))
